Organism: Mus musculus (genes given as human orthologs)
Source: Harmonizome dataset Allen Brain Atlas Adult Mouse Brain Tissue Gene Expression Profiles
Set type: tissue
Association: gene-tissue associations by differential expression of gene across tissues
Measurement: gene expression by in situ hybridization

High expression (96):
- WDR73 (WD repeat domain 73)
- CYSLTR2 (cysteinyl leukotriene receptor 2)
- ZNF726 (zinc finger protein 726)
- ADRA2B (adrenoceptor alpha 2B)
- PLAC8L1 (PLAC8 like 1)
- OPLAH (5-oxoprolinase, ATP-hydrolysing)
- EDEM3 (ER degradation enhancing alpha-mannosidase like protein 3)
- PSD4 (pleckstrin and Sec7 domain containing 4)
- GPRASP1 (G protein-coupled receptor associated sorting protein 1)
- MPL (MPL proto-oncogene, thrombopoietin receptor)
- SLFN12L (schlafen family member 12 like)
- RAMP1 (receptor activity modifying protein 1)
- SLCO4C1 (solute carrier organic anion transporter family member 4C1)
- IGFALS (insulin like growth factor binding protein acid labile subunit)
- DSG4 (desmoglein 4)
- TXNDC8 (thioredoxin domain containing 8)
- SLC12A5 (solute carrier family 12 member 5)
- AQP2 (aquaporin 2)
- SLC5A12 (solute carrier family 5 member 12)
- NPNT (nephronectin)
- ZNF467 (zinc finger protein 467)
- POFUT1 (protein O-fucosyltransferase 1)
- FFAR3 (free fatty acid receptor 3)
- TRAF4 (TNF receptor associated factor 4)
- NEUROD4 (neuronal differentiation 4)
- TTPA (alpha tocopherol transfer protein)
- NAGLU (N-acetyl-alpha-glucosaminidase)
- FCRL1 (Fc receptor like 1)
- RUMY1 (regulator of UNG2 and MKLN1 interacting yippee protein 1)
- NR2E1 (nuclear receptor subfamily 2 group E member 1)
- MTHFS (methenyltetrahydrofolate synthetase)
- NETO2 (neuropilin and tolloid like 2)
- PDE3A (phosphodiesterase 3A)
- C2CD4C (C2 calcium dependent domain containing 4C)
- ACTN2 (actinin alpha 2)
- VN1R4 (vomeronasal 1 receptor 4)
- UBQLN2 (ubiquilin 2)
- BCL10 (BCL10 immune signaling adaptor)
- CPLX3 (complexin 3)
- CACHD1 (cache domain containing 1)
- DYDC1 (DPY30 domain containing 1)
- BTN2A2 (butyrophilin subfamily 2 member A2)
- SP1 (Sp1 transcription factor)
- PPP2R3A (protein phosphatase 2 regulatory subunit B''alpha)
- ZNF800 (zinc finger protein 800)
- RPL27 (ribosomal protein L27)
- PRSS41 (serine protease 41)
- TSSK2 (testis specific serine kinase 2)
- ASIC4 (acid sensing ion channel subunit family member 4)
- CXCL6 (C-X-C motif chemokine ligand 6)
- LYPD6B (LY6/PLAUR domain containing 6B)
- CDH24 (cadherin 24)
- ACTBL2 (actin beta like 2)
- PCDH18 (protocadherin 18)
- RIPOR3 (RIPOR family member 3)
- CXXC4 (CXXC finger protein 4)
- BNC2 (basonuclin zinc finger protein 2)
- MAB21L1 (mab-21 like 1)
- CALCRL (calcitonin receptor like receptor)
- CDKL1 (cyclin dependent kinase like 1)
- EPHA10 (EPH receptor A10)
- FXYD3 (FXYD domain containing ion transport regulator 3)
- OR11A1 (olfactory receptor family 11 subfamily A member 1)
- PRKAG3 (protein kinase AMP-activated non-catalytic subunit gamma 3)
- OTX2 (orthodenticle homeobox 2)
- RNASE11 (ribonuclease A family member 11 (inactive))
- TYRP1 (tyrosinase related protein 1)
- MARCHF11 (membrane associated ring-CH-type finger 11)
- SYS1 (SYS1 golgi trafficking protein)
- NBAS (NBAS subunit of NRZ tethering complex)
- MRC1 (mannose receptor C-type 1)
- TMPRSS3 (transmembrane serine protease 3)
- RNF111 (ring finger protein 111)
- GABRR1 (gamma-aminobutyric acid type A receptor subunit rho1)
- DDX4 (DEAD-box helicase 4)
- PIKFYVE (phosphoinositide kinase, FYVE-type zinc finger containing)
- SPO11 (SPO11 initiator of meiotic double strand breaks)
- RNASE12 (ribonuclease A family member 12 (inactive))
- KCNU1 (potassium calcium-activated channel subfamily U member 1)
- MZT1 (mitotic spindle organizing protein 1)
- GRIP2 (glutamate receptor interacting protein 2)
- ZNF692 (zinc finger protein 692)
- TST (thiosulfate sulfurtransferase)
- ANGPT4 (angiopoietin 4)
- TMBIM4 (transmembrane BAX inhibitor motif containing 4)
- RFX6 (regulatory factor X6)
- KRT81 (keratin 81)
- PITX2 (paired like homeodomain 2)
- PLSCR5 (phospholipid scramblase family member 5)
- FAM151B (family with sequence similarity 151 member B)
- AMPD1 (adenosine monophosphate deaminase 1)
- ZNF23 (zinc finger protein 23)
- C1orf53 (chromosome 1 open reading frame 53)
- COL16A1 (collagen type XVI alpha 1 chain)
- NAP1L3 (nucleosome assembly protein 1 like 3)
- ZFP37 (ZFP37 zinc finger protein)

Low expression (203):
SRPX CLDN8 NUF2 MYOZ1 SPACA1 GRIN3B RCC1L CYTIP DNAJC16 UGT2B17 EARS2 FGF6 TAP2 YAP1 CDC42EP5 CDCA7 ZBTB14 GEMIN4 RNF224 EPX RAB3B EGF ABHD2 SLC2A10 GCC2
TNFRSF8 PELI3 NIPSNAP3A RPL7L1 TFF3 IL17F CLPTM1L MCRS1 ZCCHC9 NFIL3 GNPNAT1 PLA2G2C SLC44A3 OR2T8 TRMT6 CCDC182 FBXO6 P2RX3 EXOSC6 TSR3 KRT28 NTSR1 JMJD8 RNF139 ZFAND5
NAPEPLD PCDHB14 WNT4 COL4A4 ENOX2 TM6SF1 ARPC2 MYLK3 TFPI2 ZFP42 FRZB ATF3 UNC119B LCLAT1 BORCS5 SMG5 MYBPC3 NUP43 GOLGA4 ACADM GNMT NMB ZDHHC4 MRPL41 RWDD2B
WDSUB1 CCRL2 AURKB ACOT8 WNT3 B3GNT8 SLC12A1 ENO4 ANXA7 PROC GPR65 PALMD GASK1A ALDH1L2 WEE2 GP9 CRTC2 C19orf25 PAFAH2 NCSTN GSDMA MORC4 ADAM20 GLB1L2 ISG20L2
BTN1A1 THUMPD1 CPLX4 F2 STEAP4 COL4A2 OTUD4 RPS13 CIB3 LARP1 KLHL25 HARS2 CHCHD5 PRSS23 LMBR1L PEX11G ZSWIM3 TCAIM NFE2L2 ADAM2 MAPKAP1 ZNF148 ARF3 SCAMP4 MRPL57
RGN C3orf38 PDZK1IP1 UPP2 TMEM9B MYO5B PRKAB1 CREB1 SEMA3A CLN3 HOMER2 MEP1A WBP4 BUB1 BCORL1 DNAJA4 MAML3 KLHL15 PRR15L METTL6 GPR45 WNT7A RETREG1 FKTN PDZK1
TAS1R2 MRPS12 ZNF691 FANCG CREB3L3 TP53INP1 JAML ROR1 PHF6 LCK CDC34 SLC41A3 CLDN14 PLBD1 KICS2 APOF GLS WDR41 YBX1 UBE2G2 PMCH POLR1F RNPS1 ZBTB48 CFAP418
TRMT10A C1QTNF7 SLC22A14 ENTPD8 CASK ADM ALPK2 DNAH10 NAA16 SLC13A1 RNF40 TEX22 GLMP IL16 RFTN2 RNPEPL1 LDLRAD3 FBXO8 TBXAS1 KRT7 CFI DDAH2 MRPL52 LMX1B SLC17A2
PLET1 LAT NUFIP1

Gene set: Superior colliculus, motor related
